morphogenesis of a branching structure
Arabidopsis thaliana, Gene Ontology annotations

The process in which the anatomical structures of branches are generated and organized. A branch is a division or offshoot from a main stem. Examples in animals would include blood vessels, nerves, lymphatics and other endothelial or epithelial tubes.

Identifier: GO:0001763
Synonyms: branching morphogenesis
Parent terms: is a anatomical structure morphogenesis; is a multicellular organismal process
Child terms with annotated genes: secondary shoot formation (25); lateral root branching (3)
Aspect: biological process
Evidence codes: IBA biological aspect of ancestor; IEA electronic annotation; IMP mutant phenotype

Genes annotated directly (1):
- AT2G46640 (NAD-dependent protein deacetylase HST1-like protein): acts upstream of or within, IMP PMID:23663106 | involved in, IEA; IBA

Further genes annotated to more specific terms (28):
- AGL79 (AGAMOUS-like 79)
- AMT1;1 (ammonium transporter 1;1)
- AMT1;3 (ammonium transporter 1;3)
- AT1G72490 (uncharacterized protein)
- AT3G03990 (alpha/beta-Hydrolases superfamily protein)
- AT3G14067 (Subtilase family protein)
- AT5G01305 (transcription factor bHLH140-like protein)
- BBX16 (B-box type zinc finger protein with CCT domain-containing protein)
- BLH8 (BEL1-like homeodomain 8)
- BRC1 (TCP family transcription factor)
- CCD7 (carotenoid cleavage dioxygenase 7)
- CCD8 (carotenoid cleavage dioxygenase 8)
- CLE41 (CLAVATA3/ESR-RELATED 41)
- CLE42 (CLAVATA3/ESR-RELATED 42)
- CLE44 (CLAVATA3/ESR-RELATED 44)
- CUC1 (NAC (No Apical Meristem) domain transcriptional regulator superfamily protein)
- CUC2 (NAC (No Apical Meristem) domain transcriptional regulator superfamily protein)
- CYP711A1 (cytochrome P450, family 711, subfamily A, polypeptide 1)
- D27 (beta-carotene isomerase D27-like protein)
- EFS (histone-lysine N-methyltransferase)
- LAS (GRAS family transcription factor)
- MBD9 (methyl-CPG-binding domain 9)
- MYB37 (myb domain protein 37)
- PXY (Leucine-rich repeat protein kinase family protein)
- RPL (POX (plant homeobox) family protein)
- RPS10B (RNA binding Plectin/S10 domain-containing protein)
- RR1 (response regulator 1)
- WUS (Homeodomain-like superfamily protein)
